purine ribonucleoside triphosphate metabolic process
Homo sapiens, Harmonizome dataset GO Biological Process Annotations 2025

The chemical reactions and pathways involving purine ribonucleoside triphosphate, a compound consisting of a purine base linked to a ribose sugar esterified with triphosphate on the sugar. (Gene Ontology, GO_0009205)

Link: http://amigo.geneontology.org/amigo/term/GO:0009205
Set type: biological process
Association: gene-biological process associations from curated gene annotations
Measurement: association by literature curation

Genes (33):
- MFN1 (mitofusin 1)
- HSPA1B (heat shock protein family A (Hsp70) member 1B)
- HSPA8 (heat shock protein family A (Hsp70) member 8)
- GNAI3 (G protein subunit alpha i3)
- ATP1B1 (ATPase Na+/K+ transporting subunit beta 1)
- MYH6 (myosin heavy chain 6)
- FIGNL1 (fidgetin like 1)
- ENPP3 (ectonucleotide pyrophosphatase/phosphodiesterase 3)
- ATP1A2 (ATPase Na+/K+ transporting subunit alpha 2)
- LRRK2 (leucine rich repeat kinase 2)
- NT5E (5'-nucleotidase ecto)
- AK4 (adenylate kinase 4)
- GTPBP1 (GTP binding protein 1)
- MYH4 (myosin heavy chain 4)
- ENTPD7 (ectonucleoside triphosphate diphosphohydrolase 7)
- GIMAP7 (GTPase, IMAP family member 7)
- MYH8 (myosin heavy chain 8)
- ENPP1 (ectonucleotide pyrophosphatase/phosphodiesterase 1)
- MYH7 (myosin heavy chain 7)
- ABCC6 (ATP binding cassette subfamily C member 6)
- AK3 (adenylate kinase 3)
- RAB23 (RAB23, member RAS oncogene family)
- RHOQ (ras homolog family member Q)
- MED12 (mediator complex subunit 12)
- CTNS (cystinosin, lysosomal cystine transporter)
- EFL1 (elongation factor like GTPase 1)
- NADK (NAD kinase)
- OLA1 (Obg like ATPase 1)
- CLPX (caseinolytic mitochondrial matrix peptidase chaperone subunit X)
- BAD (BCL2 associated agonist of cell death)
- RAN (RAN, member RAS oncogene family)
- HSPA1A (heat shock protein family A (Hsp70) member 1A)
- MYH3 (myosin heavy chain 3)
